Organism: Danio rerio
Source: Alliance of Genome Resources disease annotations
Evidence codes: IEA electronic annotation

Associated genes (1):
- timeless (timeless circadian clock): implicated via orthology, IEA based on TIMELESS (Hsa)

Disease: advanced sleep phase syndrome 4
An advanced sleep phase syndrome that has material basis in heterozygous mutation in the TIMELESS gene on chromosome 12q13.
Identifier: DOID:0061006
Synonyms: Advanced Sleep Phase Syndrome 4, Familial; FASPS4
Parent terms: is a advanced sleep phase syndrome
